IgA vasculitis
Homo sapiens, Alliance of Genome Resources disease annotations

A hypersensitivity vasculitis that is characterized by purpura (purplish plaques), arthralgia, gastrointestinal upset, and/or glomerulonephritis, and may be related to increased immune response following an infection.

Identifier: DOID:11123
Synonyms: allergic purpura; Anaphylactoid Purpura; autoimmune purpura; Hemorrhagic Vasculitis; Henoch Purpura; Henoch-Schoenlein purpura
Parent terms: is a purpura; is a vascular hemostatic disease; is a hypersensitivity vasculitis
Evidence codes: IAGP association of genotype and phenotype; IDA direct assay; IEP expression pattern

Associated genes (14):
- IL27 (interleukin 27): marker, IEP PMID:33280050
- ACE (angiotensin I converting enzyme): implicated, IAGP PMID:15315169
- HLA-DQA1 (major histocompatibility complex, class II, DQ alpha 1): implicated, IAGP PMID:11836690
- IL1RN (interleukin 1 receptor antagonist): implicated, IAGP PMID:9186886
- CCL2 (C-C motif chemokine ligand 2): implicated, IAGP PMID:26234573 | marker, IEP PMID:25839768
- IGF1 (insulin like growth factor 1): marker, IEP PMID:20013271
- MEFV (MEFV innate immunity regulator, pyrin): implicated, IAGP PMID:22451026; IAGP PMID:20602240; IAGP PMID:25232290
- PON1 (paraoxonase 1): implicated, IAGP PMID:19967651
- AGT (angiotensinogen): implicated, IAGP PMID:20702504; IAGP PMID:16521052
- PLAT (plasminogen activator, tissue type): marker, IEP PMID:9543574
- HMOX1 (heme oxygenase 1): marker, IEP PMID:20013271
- IL5 (interleukin 5): marker, IEP PMID:16787590
- KNG1 (kininogen 1): marker, IEP PMID:26098644
- CD86 (CD86 molecule): implicated, IDA PMID:27030970
